# Progressive autosomal recessive ataxia-deafness syndrome

Organism: Homo sapiens
Source: Orphanet rare diseases and associated genes

A rare genetic disease characterized by severe progressive sensorineural hearing loss and progressive cerebellar signs including gait ataxia, action tremor, dysmetria, dysdiadochokinesis, dysarthria, and nystagmus. Absence of deep tendon reflexes has also been reported. Age of onset is between infancy and adolescence. Brain imaging may show variable cerebellar atrophy in some patients.

Associated genes (1):
- SLC9A1 (solute carrier family 9 member A1): disease-causing germline mutation(s) (loss of function), PMID:25205112

Identifier: ORPHA:448251
Parent terms: is a Rare syndromic genetic deafness
